Disease: PIEZO1-related generalized lymphatic dysplasia with non-immune hydrops fetalis
Species: Homo sapiens
Database: Orphanet rare diseases and associated genes
Description: A rare genetic primary lymphedema characterized by uniform, widespread lymphedema, often with systemic involvement such as intestinal and pulmonary lymphangiectasia, pleural and pericardial effusions, and chylothorax. There is a high incidence of non-immune hydrops fetalis, which may result in fetal demise or fully resolve after birth. Severe, recurrent facial cellulitis is observed in some patients. Presence of epicanthic folds or micrognathia has occasionally been reported, while intelligence is normal, and seizures are absent.
Identifier: ORPHA:568062
Parent terms: is a Primary lymphedema with systemic or visceral involvement

Associated genes (1):
- PIEZO1 (piezo type mechanosensitive ion channel component 1 (Er blood group)): disease-causing germline mutation(s), PMID:26333996 PMID:33227434
